Organism: Homo sapiens
Source: Gene Ontology annotations
Aspect: biological process
Evidence codes: IBA biological aspect of ancestor; IDA direct assay; IEA electronic annotation; IMP mutant phenotype; ISS sequence or structural similarity

Genes annotated directly (5):
- NAPEPLD (N-acyl phosphatidylethanolamine phospholipase D): involved in, IBA
- NAAA: involved in, IDA PMID:15655246; IDA PMID:30301806; IEA
- GDE1 (glycerophosphodiester phosphodiesterase 1): involved in, ISS; IBA
- GDPD3 (glycerophosphodiester phosphodiesterase domain containing 3): involved in, IMP PMID:27637550; IEA
- GDPD1 (glycerophosphodiester phosphodiesterase domain containing 1): acts upstream of or within, IMP PMID:25596343 | involved in, IMP PMID:27637550; IBA; IEA

GO term: N-acylethanolamine metabolic process
The chemical reactions and pathways involving N-acylethanolamines. An N-acylethanolamine is an ethanolamine substituted at nitrogen by an acyl group.
Identifier: GO:0070291
Synonyms: N-acylethanolamine metabolism; NAE metabolic process; NAE metabolism
Parent terms: is a primary alcohol metabolic process
